SW403
Homo sapiens, Enrichr library DepMap CRISPR GeneDependency CellLines 2023

Set type: genes whose CRISPR knockout reduces the fitness of a cancer cell line
Resource: https://depmap.org/

Genes (294):
BRI3, NDUFS2, MRPS26, IPPK, TRMT61B, PNKP, WDR54, TROAP, QRFPR, MRPL46, NCOA4, ZBTB7A, SCLY, OR1D5, MBTPS2, RNF26, NDUFA2, MTFMT, COX8A, CKS2, MAEA, ATP5MC2, BLTP2, MEAF6, FAR2,
TNPO1, PDCL, KRTAP4-9, PTP4A1, MRPS30, TTC22, HNRNPR, SEPHS2, PGF, TAC4, CREBBP, BTBD9, CACNA1G, MTRF1L, CZIB, DHODH, MRPL17, SMIM7, MT3, NIPA2, TMX2, IL22RA1, NACA2, SIVA1, GLRX5,
FOXM1, RABIF, UNC50, TCERG1, ZFC3H1, CAD, TBC1D10C, INTS15, DNAJA1, GSDMA, ATMIN, MRPL24, SUZ12, KRAS, CUL7, YJEFN3, SSX5, LIMD2, RPUSD3, CSH2, EXT1, RFWD3, CDC25B, RRAGA, TSFM,
SPPL2C, ABHD15, GOT2, NASP, NISCH, SLC39A10, MEMO1, CDC42SE1, INS, RARS2, TOR1AIP2, ZC3H10, SCNM1, ZNF217, PLEKHM2, CNOT9, TIGD5, CEND1, CCND2, TUBD1, COQ2, RBM12, MRPS28, SCARF1, ERAL1,
ACTR3C, FANCF, SNRNP48, NUTM2A, ARRB1, EPOP, FOXL1, PRORP, CLUH, AKTIP, OR52W1, LENG8, UQCC1, FERMT3, KCTD10, PTCH2, E2F1, HAPLN2, OR4C46, MINDY2, RILP, HOXD13, ATP5ME, PPP4R3A, HSD17B10,
EXOC2, NWD1, RCC1L, PROCA1, MXRA7, MAP3K11, GPR137, FAAP20, EPCAM, LIG1, PCED1B, CHTF18, OR10A4, TPGS1, PHC1, CITED4, MRPL9, AKR1B15, MRPL47, RPUSD4, VTI1B, RNASEH2C, CNOT6, NFRKB, KRTAP10-1,
AVPR1B, MRPL1, CDX2, EMC1, AHCYL1, REV3L, MICOS13, VOPP1, H3C3, RSPH9, RPRD1B, AVPR1A, VCL, TRIP13, LRRC37A3, TEN1, FASTKD5, RAB11A, GSE1, WDR48, GAS6, TOM1, ZC3H13, STN1, NDUFB8,
RGP1, CRABP2, MRPL51, WWTR1, PI4KB, NAMPT, SETD5, AQP7, C1QBP, RHOF, ALDOC, CYC1, KLF16, UBE2H, KMT5B, HSPA6, TIPARP, OR2T2, PLA2G4D, SLC25A38, JUN, SCYL1, KRTAP9-6, GGTLC1, POLR1G,
H3C11, JMJD8, MT2A, MRPL12, NSMCE1, AP3M1, OR8H3, ATXN10, THEM5, SCO1, XKR8, VEZT, METTL25, CCDC117, SLC25A22, IER3IP1, LGALS9B, H2AC7, MED10, JMJD6, EHMT2, RASSF4, DMRTA2, SAFB, NDUFA5,
MICOS10, CORO1A, ATP5MG, NDUFAF3, ADSS2, YPEL4, MTIF2, PARS2, GSDMB, RHOT2, HSF1, C9orf78, SCG5, NDUFB6, EXOC8, SMIM3, SIX1, ZNF593, BMAL2, THOP1, RASA4, COX11, ARPC2, RBM10, IFFO1,
LAMTOR4, SLC4A7, VMO1, ZNF689, ZC3H3, CRYGD, CCNE1, UBE2O, SMG8, ANKRD54, MRPL14, ATP5MGL, VPS4A, STARD8, FAAP24, PEX11B, TYRO3, EIF5B, PFAS, DCST2, VPS52, WDR83OS, PIGY, EMC4, TMEM185B,
COX6C, PTAR1, PIGM, ANGPTL6, DOLK, CA5A, ANKRD65, OR4K1, FKBP1A, XRCC1, KDM8, TNKS, SOWAHC, CWC25, OR5H15, LRRC37A2, RGS3, COX5B, GRB14
